Organism: Mus musculus
Source: Mouse Genome Informatics, Mammalian Phenotype annotations of single-gene genotypes

Genes whose perturbation gives this phenotype (3):
- Osr1 (odd-skipped related transcription factor 1): Osr1<tm1Jian>/Osr1<tm1Jian> PMID:16790474
- Bmp7 (bone morphogenetic protein 7): Bmp7<tm1Kry>/Bmp7<tm1Kry> PMID:7590255
- Lrp4 (low density lipoprotein receptor-related protein 4): Lrp4<tm2Her>/Lrp4<tm2Her> PMID:20454682

Phenotype: absent metanephric mesenchyme
absence of the embryonic connective tissue made up of loosely aggregated mesenchymal cells, supported by interlaminar jelly, that gives rise to the developing metanephros; normally, interactions between the ureteric bud and the metanephric mesenchyme lead to the initiation of outgrowth and repetitive branching of the UB that ultimately generates the definitive renal collecting system and induces formation of renal vesicles from the mesenchyme tissue
Identifier: MP:0011387
Synonyms: absent metanephric blastema; absent metanephric mesoderm; absent nephric mesenchyme
Parent terms: is a abnormal metanephric mesenchyme morphology
